Cell type: T cytotoxic cells
Species: Mus musculus
Database: PanglaoDB
Organ: Immune system
Germ layer: Mesoderm

Canonical markers (2):
Gzmb, Trac

Other markers (6):
- Cd2 (CD2 antigen)
- Cd27 (CD27 antigen)
- Cd28 (CD28 antigen)
- Cd5 (CD5 antigen)
- Cd69 (CD69 antigen)
- Cd8a (CD8 subunit alpha)
